# pyruvate decarboxylation to acetyl-CoA

Organism: Danio rerio
Source: Gene Ontology annotations
Aspect: biological process
Evidence codes: IBA biological aspect of ancestor; IEA electronic annotation

The chemical reactions and pathways resulting in the formation of acetyl-CoA from pyruvate.  In most organisms, this pathway links glycolysis to the TCA cycle, by a series of three reactions carried out by a multisubunit complex called the 'pyruvate dehydrogenase complex', even though pyruvate dehydrogenase activity describes only one of those reactions. The combination of the three reactions can be summarized as: pyruvate + coenzyme A + NAD+ -> acetyl-CoA + CO2 + NADH.

Genes annotated directly (3):
- pdha1a (pyruvate dehydrogenase E1 subunit alpha 1a): involved in, IEA
- pdha1b (pyruvate dehydrogenase E1 subunit alpha 1b): involved in, IEA; IBA
- pdhx (pyruvate dehydrogenase complex component X): involved in, IEA

Identifier: GO:0006086
Synonyms: acetyl-CoA anabolism from pyruvate; acetyl-CoA biosynthetic process from pyruvate; acetyl-CoA formation from pyruvate; acetyl-CoA synthesis from pyruvate; oxidative decarboxylation of pyruvate; pyruvate dehydrogenase pathway
Parent terms: is a acetyl-CoA biosynthetic process; is a pyruvate metabolic process; part of aerobic respiration
